Organism: Homo sapiens
Source: ChEA3 tissue library, hematopoietic
Content: genes co-expressed with the factor in samples of this tissue

Co-expressed genes (300):
DCAF15, HNRNPL, ZNF598, PKN1, ANAPC2, ZNF768, KLF16, MAZ, NELFB, FBXL19, SDF4, ZNF865, TRAF7, CSNK1G2, SCAF1, U2AF2, AKT1, PPP6R1, ABHD17A, ERF, FURIN, MGAT4B, ESRRA, TMEM259, SF3A2,
INPPL1, RALY, UBE2M, SENP3, DNM2, PRRC2A, UBALD1, TSC22D4, TELO2, KHSRP, RBM42, PLEKHM2, SBNO2, GRK2, HSF1, RAB35, CAPN15, ARHGDIA, ARHGEF2, SCRIB, GRK6, GNB2, BAG6, PRR12, SH3BP5L,
ABHD16B, PNPLA2, NACC1, ATXN2L, EEF2, NDOR1, PTBP1, REXO1, ATXN7L3, LRFN4, RAB5C, FZR1, CIC, MAF1, MTA2, CHPF2, TMEM102, ARFGAP1, CYBA, RPS2, KDM5C, MTA1, HNRNPUL1, PBX2, PPP1R9B,
CLCN7, RP11-958N24.1, GATAD2A, DGKZ, FLNA, GSK3A, NEURL4, DAZAP1, ACTN4, ZNF777, PIEZO1, CCDC106, FBRS, SSBP4, CENPB, PPAN-P2RY11, SUN2, MAP7D1, STRN4, DVL1, OGFR, EIF4H, RAVER1, ZC3H3, PGAP6,
KLHL17, USF2, APH1A, ZBTB7B, ZNF316, ARHGAP4, CEP131, SLC75A1, CLASRP, SPI1, PPP1R12C, RAB40C, PCNX3, INTS1, RNF166, DPP7, TRIM28, EFHD2, PSMD3, GJD3, SCYL1, SART1, ELK1, YKT6, TGFB1,
MARK2, SLC4A2, PHRF1, PFKL, IMPDH1, ARL8A, LEMD2, INO80E, HDGF, E4F1, NOP53, UNC13D, PKD1P1, DDX54, PLXND1, ATAD3A, LAMP1, VASP, DNAJC5, SNAPC2, RP11-1212A22.1, ZNF628, PWWP2B, LMF2, LTB4R2,
FBXW5, RASAL3, HDAC10, MYH9, CNOT3, RP11-343C2.11, SNRNP70, ARHGAP45, GNAI2, TNRC18, ARHGEF1, CDC37, LASP1, MID1IP1, UPF1, SLC52A2, TLE5, DGCR2, TMUB1, MYO15B, UTF1, CHMP4B, KIFC2, LYL1, H1-10,
UBE2S, GRINA, SBF1, USP20, PCSK4, MAN2B1, ISY1-RAB43, PNPLA6, SLC38A10, GMIP, ACADVL, SMG5, SREBF1, DOT1L, ZYX, FMNL1, CSK, CALM3, PRR7, USP19, ILF3, GNB1, TBC1D9B, ZBTB12, LRCH4,
NRROS, KCNAB2, PPP1R35, ZDHHC8, SH3BP1, ELF4, EIF5A, PRPF19, LIMD2, DLST, FREY1, EMD, CORO1B, CAPN1, CRTC1, H2AX, SF1, CCAR2, RPS2P5, KLF13, IRAK1, SLC2A4RG, AC005943.2, NCOR2, MTCH1,
CARD9, ACAP3, LENG8, GANAB, NOP9, TMEM250, NBEAL2, ACTR1B, LSM14B, HNRNPUL2-BSCL2, NSMF, SPATA2L, TAOK2, MIB2, OSBPL5, NFKBIL1, CLPTM1, ZNF219, MAPKAPK2, G6PD, PCYT2, HMG20B, OPLAH, PARP10, MBOAT7,
JUNB, SYMPK, RPS6KA4, SEC61A1, SLC26A1, FKBP8, MBD6, TLN1, PCBP1, CLUH, TMEM129, JUND, WDTC1, CARM1, MAFK, VARS1, AP5Z1, STK40, EIF4G1, CDC34, BRD2, TYK2, ZNF653, EDC4, BTBD2,
AP3D1, HIRA, HMGA1, CPSF1, AJM1, GNA15, YBX1, SURF4, MTSS2, ATF4, ARHGAP33, MOGS, NADK, MYO1G, CHERP, USP5, NAPRT, MCIDAS, AMDHD2, ZNF646, MIDN, EGLN2, CICP14, RECQL4, RHOT2

Transcription factor: ZNF787 (zinc finger protein 787)
